Organism: Mus musculus
Source: Enrichr library miRTarBase 2017
Set type: experimentally supported targets of a microRNA
Resource: http://mirtarbase.mbc.nctu.edu.tw/

Genes (154):
Mob4, Bckdk, Csf3r, Ca5a, Tprkb, Abhd15, Mtrr, Dbt, Creb1, Pus7, Lgr5, Iws1, Cpm, G3bp2, Camk4, C3ORF33, Homer2, Kctd14, Fcer2a, Psmb11, Adam28, Chchd2, Tmem245, Fxn, METTL2A,
Tns4, Vps72, Hemk2, Dlgap5, Was, Anapc16, Npy1r, Chrnb4, Rint1, Rangap1, Zyg11b, Polr3f, Nucleolin, Tecpr2, Lmbrd1, Lrrc3, Lrrc14b, Uvssa, Fsd1l, Sgpp2, Gna15, Llph, Rasgrp1, Trps1, Fbxo22,
Veph1, Pik3c2a, Btaf1, Comt, Xcr1, Abcd4, Fam20b, Ftsj1, Ccdc85a, Heatr5a, Mob3c, Slc23a1, Tcaim, Mrpl45, Elf1, Urb2, Clmn, ZNF397, Srrm4, F10, Eci1, ZNF878, Camsap1, Acp2, Rhag,
Aoc3, Rnf168, Tmem50a, Nav1, Slc6a2, ZNF226, Dcp2, Rhpn2, Nwd1, Smyd4, Il11, Glt8d2, Dtx3l, Epg5, Nol10, Nudt19, Aak1, Fbxl3, Zfyve27, Rapgef4, Ap5z1, Tm9sf3, Ints6, Il1rl1, Taf1a,
Cd300a, Cand2, Irak4, Pla2g2d, Hccs, Btc, Lypla1, Rab27a, Lsm11, Ifngr2, C16ORF70, Gabpb1, Trim39, Krr1, Ttbk2, Rpl23, Fktn, Crtc3, Snx30, Ciapin1, Ddx55, Chek2, Zfp553, Dkc1, Gad2,
Il5ra, Rragd, Sass6, ZNF471, Cd8b1, Tcea1, Rpl7l1, Ybx1, C4ORF46, Slc10a1, C1ORF74, Samd8, Erich1, Glrx2, Psmd9, Dnal1, Gga2, Mpv17, Gng2, Sppl2a, Mau2, Slc35g1, C17ORF75, Asxl2, Opa3,
Gnal, Taf1, Ptpn7, Ppp1r7

Gene list: mmu-miR-3087-3p
